# protein stabilization

Organism: Rattus norvegicus
Source: Gene Ontology annotations
Aspect: biological process
Evidence codes: IBA biological aspect of ancestor; IDA direct assay; IEA electronic annotation; IMP mutant phenotype; ISO sequence orthology; ISS sequence or structural similarity

Any process involved in maintaining the structure and integrity of a protein and preventing it from degradation or aggregation.

Genes annotated directly (20):
- Lamp2 (lysosome associated membrane protein 2): involved in, ISS (has input Abcb9); ISO
- Smad3 (SMAD family member 3): involved in, IMP PMID:20097766
- Wfs1 (wolframin ER transmembrane glycoprotein): involved in, IMP (has input Syvn1) PMID:20160352; IEA; ISO
- Chp1 (calcineurin-like EF-hand protein 1): involved in, IDA PMID:21543739; ISS
- Gapdh (glyceraldehyde-3-phosphate dehydrogenase): involved in, IDA PMID:15951807
- Park7 (Parkinsonism associated deglycase): acts upstream of, ISO | involved in, ISS; ISO
- Npm1 (nucleophosmin 1): acts upstream of or within, ISO | involved in, ISO
- Usp13 (ubiquitin specific peptidase 13): acts upstream of or within, ISO | involved in, ISO
- Clu (clusterin): involved in, IDA PMID:11570883; ISS; ISO
- Otud3 (OTU deubiquitinase 3): acts upstream of or within, ISO | involved in, IBA; ISO
- Stxbp1 (syntaxin binding protein 1): acts upstream of or within, IDA PMID:15935055
- Ahsp (alpha hemoglobin stabilizing protein): acts upstream of or within, ISO | involved in, IEA; IBA
- Stk4 (serine/threonine kinase 4): acts upstream of or within, ISO | involved in, IEA
- Mul1 (mitochondrial E3 ubiquitin protein ligase 1): involved in, IBA; IEA; ISO
- Bag3 (BAG cochaperone 3): acts upstream of or within, ISO | involved in, IEA; ISO
- Lamp1 (lysosome associated membrane protein 1): involved in, ISS (has input Abcb9); ISO
- Trim39 (tripartite motif-containing 39): involved in, ISS; IBA; ISO
- Saxol1 (stabilizer of axonemal microtubules like 1): involved in, ISS
- Telo2 (telomere maintenance 2): acts upstream of or within, ISO | involved in, IEA; ISO
- Hsp90aa1 (heat shock protein 90 alpha family class A member 1): involved in, IBA; IEA; ISO

Genes annotated directly: involved in, IBA (5):
Bag1, Cdc37, Cdc37l1, Gps1, Hsp90ab1

Genes annotated directly: involved in, IEA; ISO (52):
- Atp1b1 (ATPase Na+/K+ transporting subunit beta 1)
- Cbl (Cbl proto-oncogene)
- Cbx4 (chromobox 4)
- Cct2 (chaperonin containing TCP1 subunit 2)
- Cct3 (chaperonin containing TCP1 subunit 3)
- Cct4 (chaperonin containing TCP1 subunit 4)
- Cct5 (chaperonin containing TCP1 subunit 5)
- Cct7 (chaperonin containing TCP1 subunit 7)
- Cct8 (chaperonin containing TCP1 subunit 8)
- Crtap (cartilage associated protein)
- Cryab (crystallin, alpha B)
- Dsg1 (desmoglein 1)
- Dvl1 (dishevelled segment polarity protein 1)
- Epha4 (Eph receptor A4)
- Flna (filamin A)
- Gnaq (G protein subunit alpha q)
- Hapstr2 (HUWE1 associated protein modifying stress responses 2)
- Hip1r (huntingtin interacting protein 1 related)
- Hps4 (HPS4, biogenesis of lysosomal organelles complex 3 subunit 2)
- Mcm8 (minichromosome maintenance 8 homologous recombination repair factor)
- Mfsd1 (major facilitator superfamily domain containing 1)
- Naa30 (N(alpha)-acetyltransferase 30, NatC catalytic subunit)
- Ncln (nicalin)
- Ncor2 (nuclear receptor co-repressor 2)
- Nop53 (NOP53 ribosome biogenesis factor)
- Pak4 (p21 (RAC1) activated kinase 4)
- Paqr4 (progestin and adipoQ receptor family member 4)
- Pex6 (peroxisomal biogenesis factor 6)
- Pfn2 (profilin 2)
- Pim1 (Pim-1 proto-oncogene, serine/threonine kinase)
- Pim2 (Pim-2 proto-oncogene, serine/threonine kinase)
- Pin1 (peptidylprolyl cis/trans isomerase, NIMA-interacting 1)
- Pink1 (PTEN induced kinase 1)
- Ppib (peptidylprolyl isomerase B)
- Ppp1ca (protein phosphatase 1 catalytic subunit alpha)
- Ppp1r10 (protein phosphatase 1, regulatory subunit 10)
- Prkn (parkin RBR E3 ubiquitin protein ligase)
- Rpl23 (ribosomal protein L23)
- Sec16a (SEC16 homolog A, endoplasmic reticulum export factor)
- Sox17 (SRY-box transcription factor 17)
- Stub1 (STIP1 homology and U-box containing protein 1)
- Syvn1 (synoviolin 1)
- Tbl1x (transducin (beta)-like 1 X-linked)
- Tmc8 (transmembrane channel-like 8)
- Tnip2 (TNFAIP3 interacting protein 2)
- Tspan1 (tetraspanin 1)
- Tyrobp (transmembrane immune signaling adaptor Tyrobp)
- Usp29 (ubiquitin specific peptidase 29)
- Usp33 (ubiquitin specific peptidase 33)
- Usp36 (ubiquitin specific peptidase 36)
- Usp9x (ubiquitin specific peptidase 9, X-linked)
- Wnt10b (Wnt family member 10B)

Genes annotated directly: involved in, ISS; IEA; ISO (8):
- Calr (calreticulin)
- Creb1 (cAMP responsive element binding protein 1)
- Dsp (desmoplakin)
- Glmp (glycosylated lysosomal membrane protein)
- Mt3 (metallothionein 3)
- Rab21 (RAB21, member RAS oncogene family)
- Tmem88 (transmembrane protein 88)
- Usp2 (ubiquitin specific peptidase 2)

Genes annotated directly: acts upstream of or within, ISO (27):
Abtb3 Akt1 Bbof1 Brinp1 Cblc Ccser1 Cd83 Cuedc2 Dcaf11 Frey1 Ifi30 Ift80 Ip6k2 Kcnu1 Kdf1 Mfsd8 Morc3 Nckap1 Sav1 Smo Stk3 Tcf3 Tp53 Trex1 Tti1
Ubr4 Zbed3

Genes annotated directly: involved in, ISO (88):
Taf9b, Rtn4, Tuba1a, Wiz, Cdkn2a, Rabl3, Hspb1, P3h1, Stxbp4, Mapk8ip3, Ctnnd1, Pdcl3, Ep300, Pdcd10, Csnk2a1, Pten, Cog3, Tbrg1, Usp27x, Igf1, Cct6a, Prkra, Ptges3, Smad7, Cryaa,
Pex19, Pfn1, Sumo1, Herc2, Rassf1, Phb1, Pml, Ncor1, Gpihbp1, Hspa1b, Sppl2c, Hspa1a, Tmc6, Usp19, Hip1, Taf1, Fbxw7, Chek2, Phb2, Msx1, Ufl1, Dbr1, Taf9, Mtmr9, Mir101a,
Saxo1, Swsap1, Cfp, H1f5, Hspd1, Stx12, Tsc1, Atp1b2, Gba3, Wdr81, Atp1b3, Trim37, Cog7, Rassf2, Ehmt1, Flot2, Irgm, Ube2b, Zfp207, Dnaja3, C1h10orf90, Zswim7, Cd74, Atm, Ank2,
Hypk, Sox4, Efna1, Dsc3, Tesc, Ccnh, Plpp3, Dvl3, Tcp1, Cdk7, Bag2, Mir101-2, Hcfc1

Genes annotated directly: involved in, ISS; ISO (22):
A1cf, Aak1, Afm, Akt2, Apoa1, Apoa2, Bag6, Camlg, Cblb, Cep63, Coa8, Crebl2, Egln3, Get1, Grn, Gtpbp4, Marchf7, Nlk, Per3, Pik3r1, Pyurf, Usp7

Genes annotated directly: involved in, IBA; ISO (4):
Bag5, Csn3, Mdm4, Trim44

Identifier: GO:0050821
Synonyms: positive regulation of protein stability; protein stabilisation
Parent terms: is a regulation of protein stability
